Organism: Rattus norvegicus
Source: Rat Genome Database disease ontology annotations
Evidence codes: ISO sequence orthology

Genes annotated directly (1):
- Rhag (Rh-associated glycoprotein): ISO from CTD; ISO from OMIM; ISO from ClinVar PMID:10467273

Disease: Rh deficiency syndrome
A hemolytic anemia that is characterized by deficiency of Rh antigens, has material basis in homozygous or compound heterozygous mutation in the RHAG gene on chromosome 6p12.
Identifier: DOID:0050641
Synonyms: RH-mod syndrome; RHN; Rh-null disease; RH-NULL HEMOLYTIC ANEMIA, REGULATOR TYPE; Rh-null, regulator type; Rh-null syndrome
Parent terms: is a syndrome; is a hemolytic anemia
